microRNA set: RP11-178G16.5
Species: Homo sapiens
Database: miEAA, NPInter mature

microRNAs (5):
hsa-miR-1271-3p, hsa-miR-182-3p, hsa-miR-141-3p, hsa-miR-200a-5p, hsa-miR-96-5p
